Organism: Macaca mulatta
Source: Gene Ontology annotations
Aspect: cellular component
Evidence codes: IBA biological aspect of ancestor; IEA electronic annotation; ISS sequence or structural similarity

Genes annotated directly (2):
- GPR65 (G protein-coupled receptor 65): is active in, IEA
- STARD3 (StAR related lipid transfer domain containing 3): located in, IEA; ISS | is active in, IBA

Genes annotated directly: located in, IEA (102):
- A0A1D5QK65
- A0A5F8A6J7
- ABCA5 (ATP binding cassette subfamily A member 5)
- ABCB6 (ATP binding cassette subfamily B member 6)
- ABHD6 (abhydrolase domain containing 6, acylglycerol lipase)
- ANXA2 (annexin A2)
- ANXA6 (annexin A6)
- AP5M1 (adaptor related protein complex 5 subunit mu 1)
- ARL8A (ADP ribosylation factor like GTPase 8A)
- ARL8B (ADP ribosylation factor like GTPase 8B)
- ATG9A (autophagy related 9A)
- ATP10B (ATPase phospholipid transporting 10B (putative))
- BAIAP3 (BAI1 associated protein 3)
- CD63 (CD63 molecule)
- CDC50A (cell division cycle 50 P4-ATPase accessory subunit A)
- CDIP1 (cell death inducing p53 target 1)
- CHMP4A (charged multivesicular body protein 4A)
- CHMP4B (charged multivesicular body protein 4B)
- CHMP4C (charged multivesicular body protein 4C)
- CLCN3 (chloride voltage-gated channel 3)
- CLCN6 (chloride voltage-gated channel 6)
- CYB561A3 (cytochrome b561 family member A3)
- DYSF (dysferlin)
- KCNK6 (potassium two pore domain channel subfamily K member 6)
- LAMTOR1 (late endosomal/lysosomal adaptor, MAPK and MTOR activator 1)
- LAMTOR2 (late endosomal/lysosomal adaptor, MAPK and MTOR activator 2)
- LAMTOR3 (late endosomal/lysosomal adaptor, MAPK and MTOR activator 3)
- LAPTM4A (lysosomal protein transmembrane 4 alpha)
- LAPTM4B (lysosomal protein transmembrane 4 beta)
- LITAF (lipopolysaccharide induced TNF factor)
- LITAFD (LITAF domain containing)
- LOC106995642
- LOC697670 (endosome/lysosome-associated apoptosis and autophagy regulator 1)
- MAPKAP1 (MAPK associated protein 1)
- MCOLN1 (mucolipin TRP cation channel 1)
- MCOLN2 (mucolipin TRP cation channel 2)
- MCOLN3 (mucolipin TRP cation channel 3)
- MICALL1 (MICAL like 1)
- MITD1 (microtubule interacting and trafficking domain containing 1)
- MR1 (major histocompatibility complex, class I-related)
- MVB12A (multivesicular body subunit 12A)
- MVB12B (multivesicular body subunit 12B)
- MYOF (myoferlin)
- NDC1 (NDC1 transmembrane nucleoporin)
- NOTCH1 (notch receptor 1)
- NPC1 (NPC intracellular cholesterol transporter 1)
- NSG1 (neuronal vesicle trafficking associated 1)
- NTRK1 (neurotrophic receptor tyrosine kinase 1)
- OSBPL11 (oxysterol binding protein like 11)
- OSBPL9 (oxysterol binding protein like 9)
- PIKFYVE (phosphoinositide kinase, FYVE-type zinc finger containing)
- PLD1 (phospholipase D1)
- PLD3 (phospholipase D family member 3)
- PLEKHM1 (pleckstrin homology and RUN domain containing M1)
- RAB39A (RAB39A, member RAS oncogene family)
- RAB7A (RAB7A, member RAS oncogene family)
- RNF13 (ring finger protein 13)
- SLC11A1 (solute carrier family 11 member 1)
- SLC11A2 (solute carrier family 11 member 2)
- SLC1A1 (solute carrier family 1 member 1)
- SLC29A3 (solute carrier family 29 member 3)
- SLC30A3 (solute carrier family 30 member 3)
- SLC30A4 (solute carrier family 30 member 4)
- SLC31A1 (solute carrier family 31 member 1)
- SLC31A2 (solute carrier family 31 member 2)
- SLC38A9 (solute carrier family 38 member 9)
- SLC39A14 (solute carrier family 39 member 14)
- SNF8 (SNF8 subunit of ESCRT-II)
- SNTB2 (syntrophin beta 2)
- SNX16 (sorting nexin 16)
- SPAAR (small regulatory polypeptide of amino acid response)
- SPPL2A (signal peptide peptidase like 2A)
- STOML1 (stomatin like 1)
- STX11 (syntaxin 11)
- TM9SF1 (transmembrane 9 superfamily member 1)
- TMEM106B (transmembrane protein 106B)
- TMEM163 (transmembrane protein 163)
- TMEM59 (transmembrane protein 59)
- TPCN2 (two pore segment channel 2)
- TRPM7 (transient receptor potential cation channel subfamily M member 7)
- TSG101 (tumor susceptibility 101)
- TSPAN15 (tetraspanin 15)
- UBXN6 (UBX domain protein 6)
- VAMP7 (vesicle associated membrane protein 7)
- VAMP8 (vesicle associated membrane protein 8)
- VPS11 (VPS11 core subunit of CORVET and HOPS complexes)
- VPS16 (VPS16 core subunit of CORVET and HOPS complexes)
- VPS18 (VPS18 core subunit of CORVET and HOPS complexes)
- VPS28 (VPS28 subunit of ESCRT-I)
- VPS33A (VPS33A core subunit of CORVET and HOPS complexes)
- VPS33B
- VPS37A (VPS37A subunit of ESCRT-I)
- VPS37B (VPS37B subunit of ESCRT-I)
- VPS37C (VPS37C subunit of ESCRT-I)
- VPS37D (VPS37D subunit of ESCRT-I)
- VPS39 (VPS39 subunit of HOPS complex)
- VPS41 (VPS41 subunit of HOPS complex)
- VPS4A (vacuolar protein sorting 4 homolog A)
- VPS4B (vacuolar protein sorting 4 homolog B)
- WDR81 (WD repeat domain 81)
- YIPF1 (Yip1 domain family member 1)
- YIPF2 (Yip1 domain family member 2)

Genes annotated directly: is active in, IBA (16):
A0A5F8AMA2, MAMU-DOA, LAMP5, F7DKI0, MAMU-DPA, B2M, MARCHF8, CD68, ATP13A4, MARCHF1, Mamu-DPA1, ATP13A5, A0A5F8ASX1, A0A5F8AH81, LAMP3, LOC114670534

Genes annotated directly: is active in, IBA | located in, IEA (10):
LAMP1, LAMP2, MAMU-DMA, MAMU-DRA, PIP4P1, PIP4P2, RMC1, VOPP1, VTI1B, WDR91

Genes annotated directly: located in, IEA | is active in, IBA (6):
- ATP13A2 (ATPase cation transporting 13A2)
- ATP13A3 (ATPase 13A3)
- ENTREP1 (endosomal transmembrane epsin interactor 1)
- MAMU-DRB1 (MHC class II antigen, Mamu-DRB1)
- STARD3NL (STARD3 N-terminal like)
- VPS36 (vacuolar protein sorting 36 homolog)

Further genes annotated to more specific terms (14):
CHMP1B, CHMP2A, CHMP2B, CHMP3, CHMP5, CHMP6, CHMP7, HGS, PMEL, RAB27A, RAB27B, SLC9A8, SORL1, TMEM9

GO term: late endosome membrane
The lipid bilayer surrounding a late endosome.
Identifier: GO:0031902
Parent terms: is a endosome membrane; part of late endosome
Child terms with annotated genes: multivesicular body membrane (26); cytoplasmic side of late endosome membrane (5)
